Organism: Homo sapiens
Source: miEAA, NPInter precursor

microRNAs (3):
hsa-mir-196a-2 hsa-mir-98 hsa-mir-6838

microRNA set: NONHSAG028469
